# Isolated thrombocytopenia

Organism: Homo sapiens
Source: DisGeNET, all sources
Class: Disease or Syndrome

Score below 0.1, mostly text-mined (10):
- WAS (WASP actin nucleation promoting factor)
- APOH (apolipoprotein H)
- BCL2 (BCL2 apoptosis regulator)
- FLNA (filamin A)
- GP1BA (glycoprotein Ib platelet subunit alpha)
- ITGA2B (integrin subunit alpha 2b)
- NEU1 (neuraminidase 1)
- THPO (thrombopoietin)
- XK (X-linked Kx blood group antigen, Kell and VPS13A binding protein)
- NLRP1 (NLR family pyrin domain containing 1)

UMLS: C4511035
